establishment or maintenance of apical/basal cell polarity (GO:0035088)
Caenorhabditis elegans, WormEnrichr library GO Biological Process AutoRIF

Set type: genes linked to the term through PubMed papers that mention both

Genes (20):
ddr-1, pmk-1, col-99, tiam-1, brc-1, wapl-1, skn-1, set-32, dpy-28, dma-1, hpo-30, htp-3, unc-25, ddr-2, F46C5.9, set-25, brd-1, lig-4, hrde-1, rad-51
